Set: UTP9
Organism: Saccharomyces cerevisiae
Source: YeastEnrichr library PPI Hubs BioGRID 2018
Set type: interaction partners of the named gene

Genes (84):
PUF3 RRP9 TPS2 NET1 RPS13 VAM6 BMS1 RPS9B UTP7 MPP10 GSP1 PWP2 DHH1 PNO1 UBP3 TYS1 SNR10 CRM1 RPS7A UTP4 UTP6 HSP104 SOF1 CSE4 UTP10
SNR17A UTP9 UTP20 UTP22 RPS11B CMS1 MMS22 RPS5 KGD1 RPC82 EMG1 NOP1 RPS11A GIS2 RPS4A NOP14 MRD1 NOP56 RCL1 IMP3 BRE5 FAF1 URB1 CBF5 HCA4
RRP12 SNR128 GND1 SNR30 MSN5 NOC4 GPH1 UTP8 RRP5 PFK1 DIM1 UTP15 PRP43 SBP1 NAN1 GBP2 UTP5 RPS4B NOP9 RRP7 RPS1A RPS1B KRE33 NOP58 POL5
DIP2 CCR4 ESF1 RPS8A RPS8B CBC2 HAS1 ORC1 SCS2
